CSF1R (colony stimulating factor 1 receptor)
Homo sapiens, KEA3, PhosD.All library

Content: substrates predicted by PhosD

Predicted substrates (5):
- CSF1R (colony stimulating factor 1 receptor)
- FYN (FYN proto-oncogene, Src family tyrosine kinase)
- LYN (LYN proto-oncogene, Src family tyrosine kinase)
- SRC (SRC proto-oncogene, non-receptor tyrosine kinase)
- YES1 (YES proto-oncogene 1, Src family tyrosine kinase)
